Organism: Escherichia coli K-12
Source: Gene Ontology annotations
Aspect: molecular function
Evidence codes: EXP inferred from experiment; IDA direct assay; IEA electronic annotation

Genes annotated directly (1):
- fabA: enables, IDA PMID:2195995; EXP PMID:8910376; IEA

GO term: trans-2-decenoyl-acyl-carrier-protein isomerase activity
Catalysis of the reaction: trans-dec-2-enoyl-[acyl-carrier protein] = cis-dec-3-enoyl-[acyl-carrier protein].
Identifier: GO:0034017
Synonyms: trans-2, cis-3 decenoyl-[acyl-carrier-protein] isomerase activity; trans-2, cis-3 decenoyl-ACP isomerase activity
Parent terms: is a intramolecular oxidoreductase activity, transposing C=C bonds
